# cholesterol

Organism: Homo sapiens
Source: Harmonizome dataset GeneRIF Biological Term Annotations
Set type: biological term
Association: gene-biological term associations from literature-supported statements describing functions of genes
Measurement: association by literature curation

Genes (512):
ABCA1, ABCA7, ABCB1, ABCB11, ABCB4, ABCB9, ABCC1, ABCC2, ABCC6, ABCD1, ABCG1, ABCG2, ABCG4, ABCG5, ABCG8, ABO, ACAT1, ACAT2, ACE, ACSM1, ACSM3, ADAM10, ADAM17, ADAMTS13, ADIPOQ,
ADORA2A, ADRB1, ADRB2, ADRB3, AEBP1, AGT, AIF1, AKAP10, AKAP12, AKR1B10, AKT1, ALDH2, ALOX15, AMFR, AMOT, ANGPTL3, ANGPTL4, ANTXR2, ANXA6, AP2M1, APC, APCS, APOA1, APOA2, APOA4,
APOA5, APOB, APOC1, APOC2, APOC3, APOE, APOH, APOM, APP, AQP2, AR, ARF6, ARHGEF12, ARNT, ARRB2, ARV1, ATAD3A, ATF3, ATF6, ATP1A2, ATP2B2, ATP5F1B, AUP1, AVPR1A, BACE1,
BAX, BDKRB2, BP33, BTN2A1, C5, CAPN10, CASP2, CASP3, CAV1, CAV2, CAV3, CCK, CCKAR, CCKBR, CCL2, CCL4, CCR5, CCR7, CD14, CD1C, CD1D, CD36, CD4, CD40, CD59,
CD63, CD82, CDC42, CDKN1C, CEACAM1, CEL, CELSR2, CES1, CES3, CETP, CFTR, CH25H, CHI3L1, CHN1, CHRM2, CILP2, CLCNKA, CLEC7A, CLIC1, CLN6, CLU, CMA1, CNR1, COL18A1, COL3A1,
COQ10A, CPT1A, CRISP2, CRP, CRTC3, CSK, CST3, CTSD, CUBN, CXCR4, CYP11A1, CYP17A1, CYP19A1, CYP1B1, CYP27A1, CYP2C19, CYP2C9, CYP2D6, CYP3A4, CYP46A1, CYP51A1, CYP7A1, CYP7B1, CYP8B1, DAB2,
DAXX, DBI, DCC, DHCR24, DHCR7, DNM1, EBP, EDN1, EGFR, ELOVL5, ERLIN1, ERLIN2, ESR1, ESR2, F12, F3, F7, FAAH, FABP2, FABP4, FABP5, FADS1, FADS2, FDFT1, FGB,
FGF21, FHL2, FLG, FLOT1, FLOT2, FLT1, FOS, FOXL2, FOXM1, FOXO1, FOXO4, FTO, FURIN, GALNT2, GBA1, GCKR, GDF15, GFOD2, GHR, GHRL, GNAI2, GNMT, GPR119, GPS2, GRM1,
GRM2, GSTM1, GSTO1, HABP2, HBA1, HBA2, HBB, HBEGF, HBG1, HBG2, HCAR2, HDLC3, HDLCQ1, HFE, HGS, HIF1A, HLA-DRB1, HMGA1, HMGCL, HMGCR, HMGCS1, HMOX1, HNF1A, HNF4A, HP,
HSD11B1, HSD17B7, HSD3B1, HTR1A, IAPP, ICAM1, IDH1, IFNG, IFNL3, IGF1, IKZF1, IL10, IL18, IL1B, IL1RN, IL4, IL6, IL6R, ILF3, INS, INSIG1, INSIG2, INSR, IRS1, ITGA4,
ITGAL, ITGAV, ITGB1, ITGB2, ITGB3, ITIH4, IVL, JAK2, JUN, KCNA3, KCNA5, KCNH2, KCNJ2, KCNMA1, KCNV2, KIF6, KL, KLF11, LBP, LCAT, LDLR, LDLRAP1, LEP, LGALS4, LHCGR,
LIPA, LIPC, LIPG, LPA, LPAR1, LPL, LRP1, LRP2, LRP5, LRP8, LRRK2, LSS, MAOA, MAOB, MAPK1, MAPK11, MAPK14, MAPK3, MAPK8, MAPT, MARCHF6, MBTPS1, MC1R, MC4R, MFN2,
MIR144, MIR185, MIR27A, MIR27B, MIR33A, MIR33B, MIR382, MIR758, MME, MMP2, MMP7, MMP9, MPO, MS4A1, MT-ND2, MTHFR, MTNR1B, MTTP, MUC1, MUC16, MUC5AC, MVK, MYLIP, NAMPT, NAXE,
NCEH1, NDRG1, NEWENTRY, NFE2L2, NFIA, NFKB1, NLRP3, NOS2, NOS3, NPC1, NPC1L1, NPC2, NPHS2, NPPB, NPY, NR0B2, NR1D1, NR1H2, NR1H3, NR1H4, NR1I2, NR4A1, NR5A1, NR5A2, NRG1,
NSDHL, NTSR1, NUMB, OGG1, OLR1, OPRD1, OPRM1, OSBP, OSBP2, OSBPL11, OSBPL1A, OSBPL2, OSBPL5, OSBPL8, OXTR, P2RX1, P2RX2, P2RX3, P2RX4, P2RX7, PCSK5, PCSK9, PDCD6IP, PDZK1, PHB1,
PI4KB, PIK3R1, PIP4P1, PLA2G10, PLA2G2A, PLA2G2D, PLA2G5, PLA2G7, PLAT, PLAU, PLAUR, PLCB1, PLIN1, PLIN2, PLTP, PMP22, PNPLA3, POMC, PON1, PON2, PPARA, PPARD, PPARG, PPARGC1A, PRKCB,
PRKCD, PRKCE, PROC, PROM2, PSEN1, PSEN2, PSRC1, PTCH1, PTEN, PTGIR, PTPN1, PTPN11, PTX3, PYY, RAB3A, RAB4A, RAB7A, RAB8A, RAB9A, RALA, RBP4, RETN, RHOA, ROCK1, RORA,
RXRA, SAA1, SAR1A, SAR1B, SCARB1, SCARB2, SCD, SCP2, SEC14L2, SERAC1, SERPINA1, SERPINA3, SERPINE1, SGMS1, SHBG, SHC1, SIRT1, SLC10A1, SLC10A2, SLC1A2, SLC22A1, SLC24A5, SLC26A5, SLC27A1, SLC2A2,
SLC6A4, SLC9A1, SLCO1B1, SNCA, SOAT1, SOAT2, SOD1, SOD2, SORT1, SPP1, SPTLC1, SQLE, SREBF1, SREBF2, STAR, STARD3, STARD3NL, STARD4, STARD5, STARD6, STAT5B, STAT6, STS, STX6, SULT2B1,
SYK, TAS2R50, TCF7L2, TF, TFAP2A, THBS4, TLR2, TLR4, TM6SF2, TM7SF2, TNF, TNFSF10, TNFSF15, TRB, TRIB1, TRPC3, TRPM8, TRPV1, TSPO2, UBE2D1, UBIAD1, UCP1, UCP2, UCP3, UFD1,
USF1, VAMP8, VAV1, VCAM1, VDR, VIM, VLDLR, VPS4A, VWF, WNT5A, WRN, ZNF202
